Gene set: SKP1
Organism: Saccharomyces cerevisiae
Source: YeastEnrichr library PPI Hubs BioGRID 2018
Set type: interaction partners of the named gene

Genes (131):
- AAC1 (ADP/ATP carrier protein AAC1)
- AAC3 (ADP/ATP carrier protein AAC3)
- AMN1 (Amn1p)
- ATC1 (Atc1p)
- BDF1 (chromatin-binding protein BDF1)
- BFA1 (Bfa1p)
- BFR1 (Bfr1p)
- BIR1 (survivin)
- BMH1 (14-3-3 family protein BMH1)
- BMH2 (14-3-3 family protein BMH2)
- BOP2 (Bop2p)
- BUB1 (protein kinase BUB1)
- CBF2 (Cbf2p)
- CDC34 (SCF E2 ubiquitin-protein ligase catalytic subunit CDC34)
- CDC4 (SCF ubiquitin ligase complex subunit CDC4)
- CDC53 (cullin CDC53)
- CEP3 (Cep3p)
- CLN1 (cyclin CLN1)
- CLN2 (cyclin CLN2)
- CMK1 (calmodulin-dependent protein kinase CMK1)
- CMR1 (Cmr1p)
- COF1 (cofilin)
- COS111 (Cos111p)
- CRN1 (coronin)
- CSN9 (Csn9p)
- CTF13 (Ctf13p)
- CUL1
- CYS4 (cystathionine beta-synthase CYS4)
- DAS1 (SCF ubiquitin ligase complex subunit DAS1)
- DIA2 (DNA-binding SCF ubiquitin ligase subunit DIA2)
- DSN1 (MIND complex subunit DSN1)
- DUR1
- EFT1 (elongation factor 2)
- EFT2 (elongation factor 2)
- ESA1 (NuA4 histone acetyltransferase complex catalytic subunit ESA1)
- FBXL12
- FBXO28
- FCP1 (protein serine/threonine phosphatase)
- GAL80 (transcription regulator GAL80)
- GCN4 (amino acid starvation-responsive transcription factor GCN4)
- GIS2 (mRNA-binding translational activator GIS2)
- GPM1 (phosphoglycerate mutase GPM1)
- GPP1 (glycerol-1-phosphatase GPP1)
- GPP2 (glycerol-1-phosphatase GPP2)
- GRR1 (SCF ubiquitin ligase complex subunit GRR1)
- GSP1 (Ran GTPase GSP1)
- GSP2 (Ran GTPase GSP2)
- HRT1 (SCF ubiquitin ligase complex subunit HRT1)
- HRT3 (SCF ubiquitin ligase complex subunit HRT3)
- HSC82 (Hsp90 family chaperone HSC82)
- HSP104 (chaperone ATPase HSP104)
- HSP82 (Hsp90 family chaperone HSP82)
- HST4 (NAD-dependent histone deacetylase HST4)
- ILS1 (isoleucine--tRNA ligase ILS1)
- IRE1 (bifunctional endoribonuclease/protein kinase IRE1)
- KAR2 (Hsp70 family ATPase KAR2)
- KIC1 (putative serine/threonine protein kinase KIC1)
- KRS1 (lysine--tRNA ligase KRS1)
- LAG2 (Lag2p)
- LPX2 (Lpx2p)
- LUG1 (Lug1p)
- MCM21 (Mcm21p)
- MDM30 (SCF ubiquitin ligase complex subunit MDM30)
- MET30 (ubiquitin-binding SDF ubiquitin ligase complex subunit MET30)
- MET4 (Met4p)
- MFB1 (Mfb1p)
- MMS22 (Mms22p)
- NAB2 (mRNA-binding protein NAB2)
- NAM7 (ATP-dependent RNA helicase NAM7)
- PAC2 (Pac2p)
- PCI8 (Pci8p)
- PER33 (Per33p)
- PET9 (ADP/ATP carrier protein PET9)
- PFU1 (Pfu1p)
- PGI1 (glucose-6-phosphate isomerase)
- POM33 (nucleoporin POM33)
- PRB1 (proteinase B)
- PRE1 (proteasome core particle subunit beta 4)
- PRP9 (SF3a splicing factor complex subunit PRP9)
- RAV1 (Rav1p)
- RAV2 (Rav2p)
- RCY1 (Rcy1p)
- ROY1 (Roy1p)
- RPC11 (DNA-directed RNA polymerase III core subunit RPC11)
- RPL14A (60S ribosomal protein eL14 RPL14A)
- RPL14B (60S ribosomal protein eL14 RPL14B)
- RPN11 (proteasome regulatory particle lid subunit RPN11)
- RPS27A (40S ribosomal protein eS27 RPS27A)
- RPS27B (40S ribosomal protein eS27 RPS27B)
- RPS5 (40S ribosomal protein uS7 RPS5)
- RPS8A (40S ribosomal protein eS8 RPS8A)
- RRI1 (COP9 signalosome catalytic subunit RRI1)
- RRI2 (Rri2p)
- RUB1 (NEDD8 family protein RUB1)
- SAF1 (SCF ubiquitin ligase complex subunit SAF1)
- SAM2 (methionine adenosyltransferase SAM2)
- SBP1 (Sbp1p)
- SEC23 (GTPase-activating protein SEC23)
- SGT1 (co-chaperone SGT1)
- SHM2 (glycine hydroxymethyltransferase SHM2)
- SIC1 (cyclin-dependent protein serine/threonine kinase inhibiting protein SIC1)
- SKP1 (SCF ubiquitin ligase subunit SKP1)
- SKP2 (putative SCF ubiquitin ligase complex subunit SKP2)
- SLF1 (Slf1p)
- SLI15 (Sli15p)
- SRB7 (Srb7p)
- SRO9 (Sro9p)
- SSA1 (Hsp70 family ATPase SSA1)
- SSA2 (Hsp70 family chaperone SSA2)
- SSA4 (Hsp70 family chaperone SSA4)
- SSB2 (Hsp70 family ATPase SSB2)
- SUM1 (Sum1p)
- SWE1 (tyrosine protein kinase SWE1)
- TDA1 (protein kinase TDA1)
- TEF4 (translation elongation factor EF1B gamma)
- TIF1 (translation initiation factor eIF4A)
- TOM1 (E3 ubiquitin-protein ligase TOM1)
- TOM70 (protein channel TOM70)
- UCC1 (Ucc1p)
- UFO1 (SCF ubiquitin ligase complex subunit UFO1)
- VMA1 (H(+)-transporting V1 sector ATPase subunit A)
- VMA2 (H(+)-transporting V1 sector ATPase subunit B)
- VMA4 (H(+)-transporting V1 sector ATPase subunit E)
- VMA8 (H(+)-transporting V1 sector ATPase subunit D)
- YBR284W (metallo-dependent hydrolase superfamily protein)
- YCK1 (serine/threonine protein kinase YCK1)
- YDR131C (uncharacterized protein)
- YHB1 (flavohemoglobin)
- YJR027W (gag-pol fusion protein)
- YMR046C (gag protein)
- YPT52 (Rab family GTPase YPT52)
